# sphingomyelin synthase activity (GO:0033188)

Organism: Mus musculus
Source: miEAA, GO Annotations indirect mature

microRNAs (53):
mmu-miR-124-3p mmu-miR-302a-3p mmu-miR-329-3p mmu-miR-3572-3p mmu-miR-690 mmu-miR-706 mmu-miR-212-5p mmu-miR-339-5p mmu-miR-804 mmu-miR-302b-3p mmu-miR-1971 mmu-miR-30e-5p mmu-miR-3065-5p mmu-miR-129-5p mmu-miR-5135 mmu-miR-1896 mmu-miR-1912-3p mmu-miR-105 mmu-miR-290a-5p mmu-miR-694 mmu-miR-495-3p mmu-miR-665-3p mmu-miR-466n-3p mmu-miR-876-5p mmu-miR-3470b
mmu-miR-3087-3p mmu-miR-759 mmu-miR-291a-3p mmu-miR-10b-5p mmu-miR-294-3p mmu-miR-466i-3p mmu-miR-3089-5p mmu-miR-3110-5p mmu-miR-298-5p mmu-miR-292a-5p mmu-miR-3082-5p mmu-miR-466q mmu-miR-295-3p mmu-miR-302d-3p mmu-miR-431-5p mmu-miR-669e-5p mmu-miR-1955-3p mmu-miR-362-3p mmu-miR-1195 mmu-miR-692 mmu-miR-450b-5p mmu-miR-742-3p mmu-miR-1981-5p mmu-miR-5125 mmu-miR-1199-5p
mmu-miR-709 mmu-miR-1192 mmu-miR-10a-5p
